protein prenylation
Danio rerio, FishEnrichr library Phenotype GeneRIF Predicted zscore

Set type: genes predicted for the term from their co-expression with genes already linked to it

Genes (94):
cdh1, tbx16, snai1a, slc26a2, vox, wnt5b, cfl1l, sox11b, krt8, grhl3, jupa, ybx1, plxnb2a.1, itga6b, loxa, osr1, id1, sall4, ar, dtl, ntn5, rac1a, lum, myh9a, cldnb,
rab8a, pnn, vangl2, itgav, cdt1, fgfr1a, pak4, exoc5, tp63, aqp3a, vrtn, tbxta, slc43a1a, enpp2, tfap2c, has2, itgb3a, fdx1, ctcf, amotl2a, ajuba, uhrf1, fbl, esco2, creb3l2,
runx2b, eve1, grhl1, st14a, wls, spint1a, gspt1l, mapk14a, tdgf1, ezh2, ctnna1, cxcr4a, wnt11, cd2ap, tnpo2a, cemip2, ncaph, fzd7b, ism1, dlx3b, akap12b, cavin1b, tmprss4a, smarca4a, pappa2,
ror2, foxq1a, apela, dvl2, cxadr, yap1, twist3, ddx39ab, pou5f3, vgll4l, tjp3, pard6gb, cdc6, cav1, etv4, wdr43, mych, snu13b, elavl1a
